# icosanoid transport

Organism: Homo sapiens
Source: Harmonizome dataset GO Biological Process Annotations 2023
Set type: biological process
Association: gene-biological process associations from curated gene annotations
Measurement: association by literature curation

The directed movement of icosanoids into, out of or within a cell, or between cells, by means of some agent such as a transporter or pore. Icosanoids are unsaturated C20 fatty acids and skeletally related compounds. (Gene Ontology, GO_0071715)

Genes (15):
SLC22A2 SLC22A7 ABCC4 ABCC1 SLC22A6 ABCC6 SLC22A8 SLCO2A1 SLC22A1 ABCC10 ABCC3 ABCC2 ABCC11 SLC22A11 SLCO3A1

Link: http://amigo.geneontology.org/amigo/term/GO_0071715
